Organism: Homo sapiens
Source: GeneSigDB
Tissue: Stomach
Study organism: Human
Platform: affy_U133A
Source paper: PMID 17325667, Table1b1

Genes (19):
ANO1 MEOX2 FGL2 CA2 PTGIS BCHE CHODL ADGRL2 CXCL12 MYOC CST1 ABCG1 GDF10 KIT HAND1 ALDH1A2 PIP5K1B VCAM1 CXCR4

Signature: Stomach_Mahadevan07_20genes_DownRegulatedGIST-RvsGIST-S
Table 1. (B) Top 20 downregulated genes in GIST-R in comparison to GIST-S Abbreviation: GIST  gastrointestinal stromal tumors.
